# abnormal thyroid gland development

Organism: Mus musculus
Source: Mouse Genome Informatics, Mammalian Phenotype annotations of single-gene genotypes

failure or abnormality in the formation of the thyroid gland during organogenesis

Genes whose perturbation gives this phenotype (7):
- Crkl (Crk like proto-oncogene, adaptor protein): Crkl<tm1Imo>/Crkl<tm1Imo> PMID:11242111
- Foxe1 (forkhead box E1): Foxe1<tm1Rdl>/Foxe1<tm1Rdl> PMID:15581879; Foxe1<tm1Rdl>/Foxe1<tm1Rdl> PMID:9697704
- Tpo (thyroid peroxidase): Tpo<tee>/Tpo<tee> PMID:24297261; Tpo<tee-2J>/Tpo<tee-2J> PMID:24297261
- Hhex (hematopoietically expressed homeobox): Hhex<tm1Cwb>/Hhex<tm1Cwb> PMID:15459110; Hhex<tm1Rbe>/Hhex<tm1Rbe> PMID:15581879; Hhex<tm1Rbe>/Hhex<tm1Rbe> PMID:10804184
- Pax8 (paired box 8): Pax8<tm1Pgr>/Pax8<tm1Pgr> PMID:9590297
- Hoxa5 (homeobox A5): Hoxa5<tm1Rob>/Hoxa5<tm1Rob> PMID:12815622
- Nkx2-1 (NK2 homeobox 1): Nkx2-1<tm1Shk>/Nkx2-1<tm1Shk> PMID:21345181; Nkx2-1<tm1Shk>/Nkx2-1<tm1Shk> PMID:10401665; Nkx2-1<tm2Rdl>/Nkx2-1<tm2Rdl> PMID:21345181; 2 more

Further genes annotated to more specific terms (6):
- Hoxa3 (homeobox A3)
- Eya1 (EYA transcriptional coactivator and phosphatase 1)
- Ripply3 (ripply transcriptional repressor 3)
- Pax3 (paired box 3)
- Pax9 (paired box 9)
- Tbx1 (T-box 1)

Identifier: MP:0003421
Parent terms: is a abnormal thyroid gland morphology; is a abnormal gland development
Child terms with annotated genes: abnormal ultimobranchial body morphology (6); abnormal thyroid diverticulum morphology (1)
